# TG(24:0/20:1(11Z)/20:1(11Z))

Organism: Homo sapiens
Source: Harmonizome dataset HMDB Metabolites of Enzymes
Set type: metabolite
Association: protein-metabolite associations by manual literature curation
Measurement: association by literature curation

Genes (34):
- CD36 (CD36 molecule (CD36 blood group))
- PNLIPRP1 (pancreatic lipase related protein 1)
- CEL (carboxyl ester lipase)
- MTTP (microsomal triglyceride transfer protein)
- PNLIP (pancreatic lipase)
- PNPLA3 (patatin like domain 3, 1-acylglycerol-3-phosphate O-acyltransferase)
- DGAT1 (diacylglycerol O-acyltransferase 1)
- CPT1B (carnitine palmitoyltransferase 1B)
- LPL (lipoprotein lipase)
- CPT2 (carnitine palmitoyltransferase 2)
- LIPF (lipase F, gastric type)
- APOA1 (apolipoprotein A1)
- CETP (cholesteryl ester transfer protein)
- LIPG (lipase G, endothelial type)
- APOA4 (apolipoprotein A4)
- SLC27A1 (solute carrier family 27 member 1)
- APOB (apolipoprotein B)
- MOGAT3 (monoacylglycerol O-acyltransferase 3)
- APOE (apolipoprotein E)
- P4HB (prolyl 4-hydroxylase subunit beta)
- APOC3 (apolipoprotein C3)
- APOA5 (apolipoprotein A5)
- CPT1A (carnitine palmitoyltransferase 1A)
- LIPE (lipase E, hormone sensitive type)
- CES1 (carboxylesterase 1)
- LIPC (lipase C, hepatic type)
- PNLIPRP2 (pancreatic lipase related protein 2 (gene/pseudogene))
- MOGAT2 (monoacylglycerol O-acyltransferase 2)
- DGAT2 (diacylglycerol O-acyltransferase 2)
- LIPA (lipase A, lysosomal acid type)
- MGLL (monoglyceride lipase)
- PNPLA4 (patatin like domain 4, phospholipase and triacylglycerol lipase)
- MOGAT1 (monoacylglycerol O-acyltransferase 1)
- PLB1 (phospholipase B1)

Link: http://www.hmdb.ca/metabolites/HMDB47274
